HTR1A (Homo sapiens): relations recorded in MSigDB transcription factor motif sets

HTR1A has its expression controlled by MAZ; REST; SP1.